Regulator: Apbb2 (amyloid beta precursor protein binding family B member 2)
Organism: Mus musculus
Source: RegNetwork

Targets (3):
- App (amyloid beta precursor protein)
- Apbb2 (amyloid beta precursor protein binding family B member 2)
- Mapk8 (mitogen-activated protein kinase 8)
